Autoimmune thyroiditis
Homo sapiens, DisGeNET, all sources

UMLS: C0920350
Class: Disease or Syndrome

Score 0.3 or more (4):
- TG (thyroglobulin)
- TSHR (thyroid stimulating hormone receptor)
- FCRL3 (Fc receptor like 3)
- ZFAT (zinc finger and AT-hook domain containing)

Score 0.1 to 0.3 (50):
- IFNG (interferon gamma)
- IL4 (interleukin 4)
- GJA1 (gap junction protein alpha 1)
- GJB1 (gap junction protein beta 1)
- GJB2 (gap junction protein beta 2)
- IL2RA (interleukin 2 receptor subunit alpha)
- PTPN22 (protein tyrosine phosphatase non-receptor type 22)
- ADCY7 (adenylate cyclase 7)
- CFB (complement factor B)
- CYP21A2 (cytochrome P450 family 21 subfamily A member 2)
- DAG1 (dystroglycan 1)
- FUT2 (fucosyltransferase 2 (H blood group))
- GPR35 (G protein-coupled receptor 35)
- LPP (LIM domain containing preferred translocation partner in lipoma)
- SMAD3 (SMAD family member 3)
- SUOX (sulfite oxidase)
- TAP2 (transporter 2, ATP binding cassette subfamily B member)
- TPO (thyroid peroxidase)
- SLC25A27 (solute carrier family 25 member 27)
- TNFSF15 (TNF superfamily member 15)
- VAV3 (vav guanine nucleotide exchange factor 3)
- TRIM31 (tripartite motif containing 31)
- ATXN2L (ataxin 2 like)
- FNBP1 (formin binding protein 1)
- ADGRL2 (adhesion G protein-coupled receptor L2)
- CRB1 (crumbs cell polarity complex component 1)
- IGF2-AS (IGF2 antisense RNA)
- ATG16L1 (autophagy related 16 like 1)
- BTNL2 (butyrophilin like 2)
- ZMIZ1 (zinc finger MIZ-type containing 1)
- BACH2 (BACH transcriptional regulator 2)
- ERAP2 (endoplasmic reticulum aminopeptidase 2)
- CARD9 (caspase recruitment domain family member 9)
- ANKRD55 (ankyrin repeat domain 55)
- NKD1 (NKD inhibitor of Wnt signaling pathway 1)
- ANKRD30A (ankyrin repeat domain 30A)
- LRRK2 (leucine rich repeat kinase 2)
- IL23R (interleukin 23 receptor)
- MAGI3 (membrane associated guanylate kinase, WW and PDZ domain containing 3)
- LURAP1L (leucine rich adaptor protein 1 like)
- C1orf141 (chromosome 1 open reading frame 141)
- LINC00243 (long independently transcribed non-coding RNA 243)
- BCL2L15 (BCL2 like 15)
- CARINH (colitis associated IRF1 antisense regulator of intestinal homeostasis)
- INS-IGF2 (INS-IGF2 readthrough)
- AP4B1-AS1 (AP4B1 antisense RNA 1)
- MIR3681HG (MIR3681 host gene)
- LINC01250 (long independently transcribed non-coding RNA 1250)
- TSBP1-AS1 (TSBP1 and BTNL2 antisense RNA 1)
- LINC00993 (long independently transcribed non-coding RNA 993)

Score below 0.1, mostly text-mined (107):
- CXCL10 (C-X-C motif chemokine ligand 10)
- HT (Hashimoto thyroiditis)
- BRAF (B-Raf proto-oncogene, serine/threonine kinase)
- HLA-DRB1 (major histocompatibility complex, class II, DR beta 1)
- ATN1 (atrophin 1)
- ISG20 (interferon stimulated exonuclease gene 20)
- CTLA4 (cytotoxic T-lymphocyte associated protein 4)
- RET (ret proto-oncogene)
- FOXP3 (forkhead box P3)
- HLA-C (major histocompatibility complex, class I, C)
- HLA-DQB1 (major histocompatibility complex, class II, DQ beta 1)
- ICAM1 (intercellular adhesion molecule 1)
- IL1B (interleukin 1 beta)
- IL6 (interleukin 6)
- IL17A (interleukin 17A)
- INS (insulin)
- PTCH1 (patched 1)
- PTGS2 (prostaglandin-endoperoxide synthase 2)
- CCL2 (C-C motif chemokine ligand 2)
- TRBV20OR9-2 (T cell receptor beta variable 20/OR9-2 (non-functional))
- TNF (tumor necrosis factor)
- TSHB (thyroid stimulating hormone subunit beta)
- H2AC14 (H2A clustered histone 14)
- CD274 (CD274 molecule)
- AFP (alpha fetoprotein)
- JAG1 (jagged canonical Notch ligand 1)
- AIRE (autoimmune regulator)
- FAS (Fas cell surface death receptor)
- BCL2 (BCL2 apoptosis regulator)
- C3 (complement C3)
- CALCA (calcitonin related polypeptide alpha)
- CASP3 (caspase 3)
- CD3G (CD3 gamma subunit of T-cell receptor complex)
- CD68 (CD68 molecule)
- CD81 (CD81 molecule)
- CDX2 (caudal type homeobox 2)
- CCR5 (C-C motif chemokine receptor 5)
- EPHB2 (EPH receptor B2)
- ERBB2 (erb-b2 receptor tyrosine kinase 2)
- ESR2 (estrogen receptor 2)
- ETS1 (ETS proto-oncogene 1, transcription factor)
- F9 (coagulation factor IX)
- FLNB (filamin B)
- FLT3LG (fms related receptor tyrosine kinase 3 ligand)
- GAD1 (glutamate decarboxylase 1)
- GAS6 (growth arrest specific 6)
- GLUL (glutamate-ammonia ligase)
- HLA-A (major histocompatibility complex, class I, A)
- HLA-B (major histocompatibility complex, class I, B)
- HLA-DPB1 (major histocompatibility complex, class II, DP beta 1)
- HLA-DQA1 (major histocompatibility complex, class II, DQ alpha 1)
- HLA-DRB4 (major histocompatibility complex, class II, DR beta 4)
- HMGB1 (high mobility group box 1)
- IFNA1 (interferon alpha 1)
- IFNA2 (interferon alpha 2)
- IFNA13 (interferon alpha 13)
- IGF1 (insulin like growth factor 1)
- IL1A (interleukin 1 alpha)
- IL5 (interleukin 5)
- IL10 (interleukin 10)
- ITGAL (integrin subunit alpha L)
- ITGB2 (integrin subunit beta 2)
- LTA (lymphotoxin alpha)
- CXCL9 (C-X-C motif chemokine ligand 9)
- MMP9 (matrix metallopeptidase 9)
- MT-CO2 (mitochondrially encoded cytochrome c oxidase II)
- NUDT1 (nudix hydrolase 1)
- NT5E (5'-nucleotidase ecto)
- PIK3CA (phosphatidylinositol-4,5-bisphosphate 3-kinase catalytic subunit alpha)
- PIK3CB (phosphatidylinositol-4,5-bisphosphate 3-kinase catalytic subunit beta)
- PIK3CD (phosphatidylinositol-4,5-bisphosphate 3-kinase catalytic subunit delta)
- PIK3CG (phosphatidylinositol-4,5-bisphosphate 3-kinase catalytic subunit gamma)
- MAPK1 (mitogen-activated protein kinase 1)
- TAS2R38 (taste 2 receptor member 38)
- PTH (parathyroid hormone)
- RARA (retinoic acid receptor alpha)
- RARG (retinoic acid receptor gamma)
- CXCL11 (C-X-C motif chemokine ligand 11)
- SELENOP (selenoprotein P)
- SLAMF1 (signaling lymphocytic activation molecule family member 1)
- SMN1 (survival of motor neuron 1, telomeric)
- SMN2 (survival of motor neuron 2, centromeric)
- SOAT1 (sterol O-acyltransferase 1)
- STAT1 (signal transducer and activator of transcription 1)
- TERT (telomerase reverse transcriptase)
- TNFSF4 (TNF superfamily member 4)
- UBE2B (ubiquitin conjugating enzyme E2 B)
- VDR (vitamin D receptor)
- VIP (vasoactive intestinal peptide)
- CCDC6 (coiled-coil domain containing 6)
- NCOA4 (nuclear receptor coactivator 4)
- TNFRSF25 (TNF receptor superfamily member 25)
- TNFSF10 (TNF superfamily member 10)
- PDLIM7 (PDZ and LIM domain 7)
- AIM2 (absent in melanoma 2)
- BTG3 (BTG anti-proliferation factor 3)
- IKZF2 (IKAROS family zinc finger 2)
- WDR11 (WD repeat domain 11)
- RBM45 (RNA binding motif protein 45)
- SLC5A8 (solute carrier family 5 member 8)
- TIGIT (T cell immunoreceptor with Ig and ITIM domains)
- MIR155 (microRNA 155)
- XRCC6P5 (X-ray repair cross complementing 6 pseudogene 5)
- MIR326 (microRNA 326)
- LINC01672 (long independently transcribed non-coding RNA 1672)
- PSC (Cholangitis, primary sclerosing)
- MTCO2P12 (MT-CO2 pseudogene 12)
